# NONMMUG002540

Organism: Mus musculus
Source: miEAA, NPInter mature

microRNAs (5):
mmu-miR-708-5p mmu-miR-28a-5p mmu-miR-193a-3p mmu-miR-423-3p mmu-miR-205-5p
